# DAL82 (Dal82p)

Organism: Saccharomyces cerevisiae
Source: TFLink, small-scale evidence

Targets (2):
- DAL7 (malate synthase DAL7): chromatin immunoprecipitation array,tag visualisation by enzyme assay [Yeastract]; PMID 1938916, 15343339, 24170807, 8367295
- CAR2 (ornithine-oxo-acid transaminase): array technology/partial DNA sequence identification by hybridization,chromatin immunoprecipitation array,tag visualisation by enzyme assay [Yeastract]; PMID 12399584, 15343339, 20385592, 10559172, 24170807
